Organism: Canis lupus familiaris
Source: Gene Ontology annotations
Aspect: biological process
Evidence codes: IEA electronic annotation

Genes annotated directly (2):
- LRCH1 (leucine rich repeats and calponin homology domain containing 1): involved in, IEA
- CD69 (CD69 molecule): involved in, IEA

Further genes annotated to more specific terms (1):
- IL27RA (interleukin 27 receptor subunit alpha)

GO term: negative regulation of T cell migration
Any process that stops, prevents or reduces the frequency, rate or extent of T cell migration.
Identifier: GO:2000405
Synonyms: negative regulation of T lymphocyte migration; negative regulation of T-cell migration; negative regulation of T-lymphocyte migration
Parent terms: is a negative regulation of lymphocyte migration; is a regulation of T cell migration
Regulates: negatively regulates T cell migration
Child terms with annotated genes: negative regulation of T cell extravasation (1)
